Organism: Mus musculus (genes given as human orthologs)
Source: Harmonizome dataset MPO Gene-Phenotype Associations
Set type: phenotype
Association: gene-phenotype associations from phenotyping studies of knockout mice
Measurement: association by various assays depending on phenotype

Genes (12):
- SIX1 (SIX homeobox 1)
- FBN1 (fibrillin 1)
- ILF3 (interleukin enhancer binding factor 3)
- MYF6 (myogenic factor 6)
- TCF15 (transcription factor 15)
- PAX3 (paired box 3)
- COL6A1 (collagen type VI alpha 1 chain)
- SNAP25 (synaptosome associated protein 25)
- NRG1 (neuregulin 1)
- DOCK1 (dedicator of cytokinesis 1)
- FLNC (filamin C)
- DMD (dystrophin)

Set: abnormal intercostal muscle morphology
any structural anomaly of the respiratory muscles that arise from the lower border of one rib and insert into the upper border of the adjoining rib (Mammalian Phenotype Ontology, MP_0002280)
Link: http://www.informatics.jax.org/searches/Phat.cgi?id=MP:0002280
